imaginal disc-derived wing margin morphogenesis
Drosophila melanogaster, Gene Ontology annotations

The process in which the anatomical structures of the imaginal disc-derived wing margin are generated and organized. The wing margin is a strip of cells in the third instar disc at the boundary between the presumptive dorsal and ventral surfaces of the wing blade.

Identifier: GO:0008587
Synonyms: wing margin morphogenesis
Parent terms: is a post-embryonic animal morphogenesis; part of imaginal disc-derived wing morphogenesis
Child terms with annotated genes: apposition of dorsal and ventral imaginal disc-derived wing surfaces (18)
Aspect: biological process
Evidence codes: IEA electronic annotation; IGI genetic interaction; IMP mutant phenotype

Genes annotated directly (38):
- arm (armadillo): involved in, IMP PMID:8162860
- arr (arrow): involved in, IMP PMID:11029006
- Axn (Axin): involved in, IMP PMID:10457025
- Bap170 (Brahma associated protein 170kD): involved in, IMP PMID:19306864
- brm (brahma): involved in, IMP PMID:19306864
- ct (cut): involved in, IMP PMID:11810238
- Delta (delta): involved in, IMP PMID:1657403; IMP PMID:8600026; IMP PMID:9202123; IEA
- Dll (Distal-less): involved in, IMP PMID:9303541
- dlp (dally-like): involved in, IMP PMID:15469840; IMP PMID:19853561
- dsh (dishevelled): involved in, IMP PMID:8162860
- ebi (ebi): involved in, IMP PMID:27702784
- Fkbp14 (FK506-binding protein 14): involved in, IMP PMID:23318643
- fng (fringe): involved in, IMP PMID:7954826; IMP PMID:9202123
- fz (frizzled): involved in, IGI with fz2, wg PMID:10556068
- fz2 (frizzled 2): involved in, IGI with fz, wg PMID:10556068; IMP PMID:9671581
- H (Hairless): involved in, IMP PMID:16287856
- heph (hephaestus): involved in, IMP PMID:12421697
- Hipk (Homeodomain interacting protein kinase): involved in, IMP PMID:19088090
- Hs6st (Heparan sulfate 6-O-sulfotransferase): involved in, IMP PMID:21147759
- hyx (hyrax): involved in, IMP PMID:16630820
- lgs (legless): involved in, IMP PMID:16630820; IMP PMID:28296634
- Lpin (Lipin): involved in, IMP PMID:31277421
- mam (mastermind): involved in, IMP PMID:10545243
- mor (moira): involved in, IMP PMID:19306864
- N (Notch): involved in, IMP PMID:12897132; IMP PMID:15452147; IMP PMID:1657403; IMP PMID:19027066; 2 more
- osa (osa): involved in, IMP PMID:19306864; IMP PMID:9271118
- Past1 (Putative Achaete Scute Target 1): involved in, IGI with N PMID:19174465
- peg (pegasus): involved in, IMP PMID:34580289
- sca (scabrous): involved in, IMP PMID:15452147
- Ser (Serrate): involved in, IMP PMID:1657403; IMP PMID:9202123; IEA
- sfl (sulfateless): involved in, IMP PMID:21147759
- sgg (shaggy): involved in, IMP PMID:8162860
- sno (strawberry notch): involved in, IMP PMID:9171377
- Snr1 (Snf5-related 1): involved in, IMP PMID:19306864
- Su(dx) (Suppressor of deltex): involved in, IGI with dx PMID:9832525; IGI with N PMID:9832525
- Usp8 (Ubiquitin specific protease 8): involved in, IMP PMID:20495530
- wg (wingless): involved in, IMP PMID:8162860; IGI with fz2 PMID:9671581
- wls (wntless): involved in, IMP PMID:16678095; IMP PMID:16678096; IMP PMID:17108000

Further genes annotated to more specific terms (16):
- Asx (Additional sex combs)
- blo (bloated)
- bs (blistered)
- by (blistery)
- dpy (dumpy)
- how (held out wings)
- ics (icarus)
- if (inflated)
- Ilk (Integrin linked kinase)
- mew (multiple edematous wings)
- parvin (parvin)
- peng (penguin)
- pio (piopio)
- pot (papillote)
- rhea (rhea)
- stck (steamer duck)
